# NONO (non-POU domain containing octamer binding) (part 3 of 4)

Organism: Homo sapiens
Source: TFLink, small- and large-scale evidence

Targets, continued:
ZBTB3, NDFIP1, PTP4A2, FAM168B, TGFA, CLYBL, FBXL16, PARP3, URM1, IZUMO1, MPRIP, RMND1, FAM86B1, PJA2, HGH1, TET3, DRC7, EIF4EBP1, SLC35F5, HPS3, KIAA1328, COPS8, TRAPPC13, TM4SF5, CENPS-CORT,
PPP1R3D, ZNF69, C1QL4, RPL18A, UGGT2, ITPRID2, DAP, HKDC1, GOLGA8B, NHERF1, IFRD1, CHCT1, DCTN4, SYNJ2BP-COX16, NUDT18, PRPF6, CIMIP2B, NUP153, CLCNKB, CDK5, KAZALD1, ETV5, OBSCN-AS1, PSTK, PAX5,
ZNHIT2, CDC42SE1, SELENOW, TP53BP1, HNMT, H2BC4, CCR10, STK11IP, MRPL15, PORCN, ELOVL3, RBM10, ZNF510, RPS6KA5, NCAPH2, FBXO24, MTHFD1L, UBR2, NCOA2, CDC45, GOSR2, CEMP1, ZNF563, LAPTM4B, RGS3,
ZNF71, SALL1, NUMB, ACVR1B, ESS2, ZDHHC24, RHOC, ELOC, RNF24, TUBGCP6, CNOT4, GORASP2, KBTBD4, MTMR14, RPS17, FEN1, PIGK, HIKESHI, OS9, GPATCH2L, TIGD4, SBF2, BUD31, STEAP3, AMIGO2,
YIPF6, EEF1AKMT4, INO80B-WBP1, AGTPBP1, ZNF527, ACBD3, FANCB, ADPGK, RNF170, MX1, ULK4, SS18L1, NLRP1, TXNL4A, MRPL54, P4HTM, NECAP2, ZNF121, POLR1H, TRAF1, GRK6, GPATCH4, LAMTOR4, TACO1, CTSC,
FBXO9, MFN2, RNF149, TMT1B, IDNK, ZNF782, DDI2, HSPBAP1, GTF3C5, GPR146, E2F8, ANP32A, PROSER1, FRS2, PIK3R2, CNPPD1, NDUFS2, SOCS2, RING1, CDS2, PDXK, HNRNPU, ID3, AMER1, ABHD1,
SOWAHD, ADAM11, VANGL1, PPP6R1, ZNF85, RGP1, HACD2, CCDC169, ARL16, KDM5D, ONECUT2, ZNF496, EOLA2, JUP, HOOK1, DDX23, EIF2AK1, PDCD2, RAE1, GSTO2, RPL11, HNRNPA0, DMAP1, INPP5A, TIPRL,
ACOT9, ZNF263, HYPK, UVSSA, CDC40, TERF2, PTS, PTGER1, HNF4A, GABRE, COMMD6, TEX2, BAP1, HSD17B1, AANAT, SHANK2, ATP5MF-PTCD1, ZNF425, KREMEN2, NEU4, FHL3, SLC25A26, SERPINA12, PLIN2, ATXN1,
GUK1, TIGD2, DET1, PRODH2, SRD5A3, ADAR, CHD3, NEMF, TMEM245, MRAS, AZGP1, TLE2, ZNF564, ERH, GPN1, GINS3, NR1H2, COIL, HMGN3, SNRPF, SMCO4, RBM25, HTD2, SPPL2A, RHBG,
NADSYN1, DNAJC18, CST3, CCDC51, SLC33A1, PCMTD1, SCN9A, PRMT1, PCTP, TRIP13, TRIT1, SEMA4F, ENPP3, SOWAHC, HIRA, PHAF1, PEX11B, ATP6V1E2, NCAPD3, GBX1, RTL8C, LYRM2, FBXW7, TMEM135, MRPL40,
ZNF358, EIF2AK4, THAP5, KIZ, HELZ2, COLGALT1, SMAGP, SLIRP, ZNF627, MFAP3, SAFB2, MPZL1, MCM7, ETFRF1, WASHC4, TAOK2, TBCK, SLC7A2, CDK5R1, CHST6, SLC60A1, DNAJC4, PPP1R14B, CYCS, XYLT2,
MAP3K20, GALE, CPT1A, SMARCB1, TIMM8B, SLC25A21, EDEM2, PAPOLG, NEDD4L, PPIP5K2, NPM1, AKAP8L, PABIR2, SUB1, BLTP3B, PATJ, DECR1, MICAL1, FRAS1, NDE1, TBCCD1, KIF21A, SCAND1, ODAD3, C11orf21,
EHBP1, AKT1, STX3, FGF18, JMY, SDCCAG8, DCTN2, DYSF, CENATAC, PAFAH1B3, TUT4, ZNF598, MYO1D, LDAH, BRD2, MT1E, ZNF26, LSM8, NAAA, SLC19A1, DYNLT3, OGFOD1, DHRS4L2, SLC24A1, NEU3,
PIF1, NCBP1, TRAPPC8, ZNF628, ATP6V1A, TECPR1, RBM26, RNF19B, PDCD11, SPACA6, DCAF6, ZNF396, SP2, PI4KB, MLST8, DNAJC8, RAB11FIP3, FCGRT, METTL18, ADCY1, COX8A, TMEM128, THOC3, FAM76B, THOC7,
DGKK, MBNL3, SLC5A11, DNAL4, RNF32, ARRB2, SLC19A2, SMYD5, GPR137, EME1, VPS13C, ATP5MK, MTR, RANGAP1, WDR19, REEP3, IGHE, STOML1, TRIR, TMEM120B, SCFD1, CACNA1A, RPA1, PDIA5, SPTBN4,
PLGRKT, PRXL2C, TMCC2, VRTN, DEF8, TMC8, CAPZA2, KIFBP, SLX9, FAM162A, TPM1, CHTF18, HK1, SLC16A9, CCND3, FAM174C, ANKRD52, MED26, NFIB, NCOA3, GATAD2A, COX15, COL2A1, AKT2, RALA,
SAT2, XXYLT1, ENDOD1, BAG1, ZNF688, PHKB, CFAP418, PLXND1, TMEM161B, MKNK2, ELANE, DEPDC1B, MTMR9, PURB, STXBP5L, TMEM223, PPIG, C4orf46, ZBED8, TMEM63B, DTX3L, SLC35E2A, MOGAT1, MRPL9, UBD,
SYNJ2, EAPP, SARS2, MIB2, TMEM165, FBXW11, EFTUD2, IQSEC1, CENPI, LINC02914, SAXO1, METTL22, ANXA7, GOLPH3, SCO1, GMCL1, SHC2, HPD, SARDH, RPL4, MLEC, CCDC186, FAM120B, HRK, C12orf42,
NADK2, GGCT, ZNF709, TAP1, RLIM, NAT1, MYL12B, CAPN7, ZBTB43, ELOVL1, UIMC1, AZI2, AKAP8, CRACR2A, TBK1, H1-5, UBE2C, HNRNPA2B1, ATP8B3, TMEM183A, MDM2, TCTA, ZNF516, SSR4, MCM3,
AURKB, SEC16B, TYMP, E2F2, ASCC2, BROX, MATCAP1, USP11, RNFT1, COX6C, HTR5A, RHEB, CBX2, TMEM218, INO80C, FUS, SLC35A5, SLC18B1, WWTR1, NFKBIA, PTPN12, NACC2, CDK7, ATP5PD, APBA3,
ATAD5, TMEM209, ALDH1L1, SLC26A2, CCDC97, HCFC2, ATG9A, PSMA7, ZNF407, RAD52, ZNF217, PLK1, ARID5A, RIMS2, ZNF792, SNX10, ARL2BP, RUFY3, LARS1, ZKSCAN8, MTO1, PCSK9, MST1R, LCMT1, ATP5IF1,
TWNK, SLC26A8, ZNF233, KAZN, THRB, PRPF19, UGDH, AP3D1, PDCD10, PAN3, CHCHD7, MFSD1, HDHD3, DENND5B, DEGS1, ATIC, BTF3L4, STK16, NOMO2, BTRC, NLE1, MLYCD, POLE4, ZNF552, XRRA1,
CMTM4, ETNK2, NOD1, NEURL2, LUZP1, DOCK7, HNRNPAB, TXNDC17, SPATA4, THOP1, CERS6, SLC44A3, CEP95, DHX16, RHOV, TDG, C17orf113, MTCH2, YTHDF3, PPP1R3E, ZNF511, CHAC2, HEATR1, NDUFA8, SNX7,
GGA1, SBDS, MACROH2A2, MAFA, PER2, TSC22D3, SLC30A7, ME1, RUBCN, HMG20B, HMGN2, TUBGCP3, LYL1, ZNF687, TRIM8, SLC26A11, PRKCE, MLLT1, PYM1, YWHAH, PDE6D, IL22RA1, SYS1, FAM53B, NSD1,
IFT81, CNOT3, FHL2, MAN1A2, RBM15, PPWD1, ZC3H4, EXOSC10, INTS8, CCAR1, GNL2, PPP1CA, RGS19, C15orf61, RAB15, TMED2, DTNB, KLHL32, EFR3B, USP10, ZSCAN31, VPS25, DENND6A, HRAS, ZSWIM6,
RRM1, TEX22, IK, FOXN2, BCORL1, SEPSECS, RAP1A, SHROOM1, CUL5, RABIF, SNX29, TBC1D10B, TXNDC11, DDX6, POLR2C, PLEKHF1, COPZ1, GDI2, EFNA4, CAMTA2, CCDC167, CCDC142, SRSF11, TDH, IGSF8,
HEG1, CYBA, CRYL1, PCED1B, EFNB2, PTRHD1, MAN2C1, UVRAG, H3C1, GBA2, TEAD4, SYP, GRK3, NCBP3, ORC4, RNF217, DLEU1, ZCCHC10, RPS11, TMEM70, CISD3, ZNF546, PDCL, ZNF485, BRAF,
TBC1D10C, PIK3C2B, UBE2D4, KHDRBS3, HNRNPC, NUP214, PRPF4, ZNF184, ATF5, MTERF1, KRCC1, PEF1, POMT2, HSPA5, ZMAT5, CLTA, ITPRIPL2, IL6ST, CUL3, AAAS, CSK, CYP4F2, CENPM, VARS1, IFT25,
ALG2, LBHD2, NOL7, HIGD2A, RUNDC1, LARP1B, MACIR, DUS1L, ACSS1, TRA2B, F2RL3, KRABD2, TRIM3, NDUFA13, URGCP, RFC1, TTF2, ZNF569, HNRNPUL2-BSCL2, FBXW2, MSANTD4, DGKE, RABGAP1, LAMP2, FBXL13,
MAT2A, TMX2, PPP4R3A, MRM2, PDE4A, DHRS1, SMLR1, SLC66A3, VGF, DAGLA, TYRO3, ANXA2, ARID4B, ZNF684, SUMF2, ZNF28, GNB4, STEEP1, C8orf88, OPLAH, KNTC1, SELL, TIGAR, SH3TC1, AIFM2,
SH3GLB1, RAB7A, TJP1, UHRF1, ARL6, ACBD5, NSUN5, LRPPRC, ERCC6, PSMD10, DNAJC12, ERI1, USP47, CHD7, HHEX, HSPA1B, GADD45A, EEF1AKMT1, SNORC, ITCH, RAB2A, LSM6, FN1, BPTF, SNX18,
ARHGEF12, ZNF580, CAB39, CTNNB1, BRD7, LUC7L3, FOXL2, ARGLU1, CES2, PRICKLE3, HERPUD2, ZCCHC17, PFN2, VIM, SUGP2, AKAP10, TMEM80, HIP1, RNF208, USP15, GALNT2, TAF1B, STX5, OPRL1, SNAPC2,
CHURC1-FNTB, GALK2, PYCR2, NRF1, STMN1, BCKDHB, ANTXR1, CPAMD8, CCDC120, MTHFD2, IMPACT, ANKRD13A, DERA, CRKL, PCMTD2, SPRY1, MARCHF3, BAIAP3, KLHL12, TROAP, PAQR9, RBM34, TNC, PPP2CB, RGR,
CDK2AP1, PROCA1, SRPK2, ARHGEF25, YARS1, C2CD2, DHX30, RPL7A, EEF2, PUS3, IGFLR1, DGLUCY, NLK, GPHA2, DCTD, KRI1, ATP13A2, SPATS2L, FOXK1, DDAH2, C11orf96, CDKN2AIP, TOB1, TOP6BL, RIMOC1,
GABARAPL2, ZNFX1, CRB3, DHRS2, ANKEF1, ACTR8, CAPN14, THAP3, YIPF1, ORC5, RPL36, HMGCL, TMEM86B, FHIP2A, GEMIN8, BRD9, TXNDC9, MBD5, GPR143, PPOX, MAST4, WDR11, CNOT2, TMEM62, TRIM28,
APH1B, ZNF207, SLC4A7, ING1, ANKMY1, NDUFA7, TSPAN17, E2F4, PWWP2A, PLXNA2, ASB13, JAGN1, NFIX, BCAR1, IL1RN, PEX16, DISP2, SSRP1, ARL2-SNX15, ACOX1, SLC38A9, KIF5B, TRAPPC11, MTIF2, DPH5,
ARL1, GKAP1, DMXL2, ELAC1, PHYHIP, CBLN3, AZIN2, UBXN1, ZNF788P, DOCK8, ZNF518A, IL40, CPT2, GFOD2, BATF2, AHSA1, IGFBP3, TMEM33, ADO, C21orf58, ATP6V0A2, FBXO36, WRN, TPBG, ZMYND15,
ZNF587B, MINDY1, CSRNP1, COX5A, YY1, REEP6, MED4, PAIP1, KDM7A, CKLF, NUDT16, CERK, TIPE1, PANX2, CDK17, IRF2, EPB41L2, APOC2, EXOSC2, TBC1D20, PFDN4, KIAA2013, NSRP1, NOL6, ARFIP1,
RNASEH2C, RASL11B, SOBP, KLHL25, IRS1, PYCR3, NPTXR, PRR12, RAPGEF3, TK1, OSTC, BICRAL, TAF6L, ITGB4, DGAT2, GAA, PAF1, UNC50, ATAD2, ZRSR2, DDX3X, MARVELD2, HJURP, ACTN4, PIGA,
KCNJ10, TRIM4, ACOT2, MRPS26, TGFBR3, DCAF17, SINHCAF, LRATD2, CARD11, MZT2B, UBAP2, LPCAT3, ACD, SUMO1, ARHGAP4, ETS1, INPP4A, MNAT1, NUP50, SLC45A4, SYT7, METAP2, NGDN, THPO, ZNF417,
CHMP2B, HERPUD1, SSH1, PSMB3, CYP27B1, MYH14, GSTM1, MAPKAPK2, TAFA2, DMC1, CSF3, YBX3, YTHDF2, STMN3, KIF4A, KAT2B, PRELID3B, CHCHD5, MED11, MSI1, PCYOX1, MAEA, UBXN7, BICD1, KATNB1,
RRP9, MCM8, FAXDC2, TTI2, ROPN1L, NHLRC1, ASAP3, NUMBL, TM4SF1, B3GNT5, ZFAND3, SQOR, RABGGTA, CTU1, RBM4B, SLC68A1, HOXC9, TMEM39A, WDR7, NXPH3, PKD2, NIT2, CNPY3, DFFB, MTCL1,
TNKS, PGM1, GATC, SRRM3, CLP1, SF3B3, H2AC4, FAM13A, B4GALT2, RABL2A, RAB32, ARPP21, LRFN4, TMEM50B, CX3CL1, PLEKHM1, TUBGCP2, PACS1, KIF18B, SLC4A3, TANGO2, CAPN12, LURAP1, SEC23B, CNOT7,
ACHE, CFAP52, TBX3, ZC3H18, MRPL42, ACTN1, DXO, BAIAP2L2, TTC19, SLC35A4, IRF9, SRCIN1, UBAC1, CNEP1R1, SLC25A13, TDRD3, CYP4F12, G3BP2, VPS37A, CALN1, GNAQ, KIF27, KLHL22, PI4K2B, ATXN3,
C2, GAN, SNAP29, ALOX12B, NFATC2, HAPSTR1, CDPF1, SDHA, GRSF1, MCM6, ANAPC2, IFT74, TPST2, TMEM67, ULBP1, DEMA1, PMM1, CENPS, CKLF-CMTM1, ZNF354A, IRF2BP1, HPR, TSEN2, NHERF2, ITGA2,
QRSL1, CLN5, IP6K2, CEPT1, RALY, MIR9-1HG, MRI1, HEMK2, NCR3LG1, KCTD16, ZNF433, VPS18, INSRR, NTAQ1, AP4E1, WDR3, MVB12A, ZNF638, RSAD2, COPRS, KCTD7, MAPK7, RAB21, DCAF15, TFE3,
NOTCH1, GDI1, ERLEC1, GIMAP8, DNASE2, SCAPER, ARPC4-TTLL3, HIGD2B, CCDC28A-AS1, PNISR, SHLD3, HACD1, USP9X, SERTAD1, SMTN, B4GALT1, GULP1, AMIGO1, ANKS1A, TIFA, RTF2, ZC3H14, GFY, NFYC, OGDH,
HADHA, CLN8, MYPOP, CYC1, RESF1, SGCB, OPN3, BRPF3, ZBTB37, MED15, SLC38A8, LPIN1, GFM1, CDC27, SRR, RBMS1, RUSC2, ZNF592, HSP90AB1, SLC9A7, LCLAT1, RBMX2, KCTD18, NPAS2, PSMD6,
ZNF468, MON1A, LNPK, ELAVL3, RBM6, TBCC, ZNF112, LLGL1, ARL13B, MIA2, RANGRF, PPIE, CWC25, RIN3, CYTH2, FAM50A, ENTREP3, PTK7, MIPOL1, VIPR1, CLTC, PI4K2A, RIMBP3, RTL10, RSRC1,
TLN2, RIMS3, USP21, DTX2, ORC1, ZNF491, USP27X, PTPN21, CMC1, MAFB, SAPCD2, SRPRA, FIBP, SEC22C, CSNK2A1, NIPSNAP3B, HTATIP2, ALKBH6, TPST1, HSPB9, UBE2G1, CRYBG2, PIP4P1, ARHGEF28, MED22,
ATG16L1, MTHFS, PRR14, TMEM268, UBE2T, ZNF333, MCTP1, COQ3, SERTAD3, UBA2, TNFRSF10A, SEC61A1, GLOD4, PLEKHB1, PRPSAP2, RBM7, ZNF670, PSAP, POU4F1, DPF2, LUC7L2, AQP3, DNAI1, CEP85, ZNF169,
MAPRE1, LOX, C14orf93, LSM5, DPH1, ZDHHC13, R3HCC1, TRADD, MZF1, FAM120AOS, DLX4, CYB561D2, EOGT, ELL2, ABCA7, SLCO2B1, ADISSP, ADAMTS9, PARP1, PUSL1, TMEM44, ANKZF1, STXBP3, PPP1R3C, PSMD1,
FBRS, ING2, PPM1D, PLCG2, PLD2, CNOT6L, CHMP4C, EEA1, RPGR, ZNF165, DCLRE1C, DYNC2I2, SNIP1, ENTPD7, RPL27A, PTPN6, NAIF1, CHN2, COQ6, RRS1, DUS2, ENO3, PPP2R5C, AMMECR1, FOSB,
CLUH, SYNCRIP, SH3YL1, PRKCQ, LLPH, EGFL7, APOC3, SORT1, SPOP, MORN4, TSPOAP1, CPNE5, ZNF451, LRP10, PCBD1, GLT8D1, PPP1R9B, SLC13A5, XPO4, TMEM105, FRG1, SSR1, RHOG, PRSS21, SPRYD4,
DPP7, TFAP2A, FNBP4, CEP290, GATA2, IFNLR1, CEP131, SLC7A11, ST6GALNAC6, DHFR2, FBXL14, DPY19L1, MT2A, UBE2S, MAVS, C21orf91, SLC45A3, ATP5F1C, CCDC183, TEAD3, ALCAM, CYB561D1, BOLA1, PDSS1, KCND1,
ZDHHC20, LATS2, BIRC2, RPTOR, PSME4, IDI1, OXA1L, PPIL3, MRPL30, ZNF568, GSK3B, ZNF326, TSHZ1, ISCA1, HLA-C, IGDCC4, PDCL3, BMP8B, EIF4H, KHDC1, ARFGEF2, TM9SF3, CCM2, MED6, CLIC1,
ASPH, IER3, FUNDC1, BRF1, UFSP2, TBC1D2, PRDM10, WDSUB1, SP4, FAM120C, NOMO3, RNF187, NDUFA5, PSMB1, MEIOB, NAP1L4, GATA4, C1QTNF12, ERF, SLC71A2, JMJD8, DCAF5, TNFRSF10B, LMTK2, CPSF4L,
LLGL2, KLHDC10, PBX4, AACS, FDFT1, PAPOLA, RDH13, EIF3E, TMEM150C, ZNF574, ACOT7, TRAPPC5, DZIP3, DOLK, CELF5, ZNF771, TRMT61A, METTL15, UNG, TRIAP1, PAM16, CHP1, AP4S1, TMEM63A, PDK1,
IGF1R, PTP4A1, PRKCA, MAPK6, RC3H1, TCF25, TNK1, SGPP1, ALDH16A1, SORCS2, DDX21, PITHD1, PLOD3, ZSWIM3, PRPF18, STX17, UBE2K, ANKLE2, TMEM39B, TMOD3, SLC11A2, QTMAN, IL36RN, YPEL2, MRPS9,
POLR1C, CEP295, USP42, TNPO2, HABP4, PKP2, PMF1, SUGT1, SNRNP40, ZFPM1, BMERB1, CCNJL, RNF169, RHOF, ZNF670-ZNF695, SCRN1, OAF, GIPC2, RUSF1, ERAL1, KCTD10, MTSS2, CC2D1A, DKC1, MXD4,
MYO15B, SYDE1, SPTLC3, SLC20A2, FABP5, SEC14L5, MAPK8IP3, ZNF416, RHEBL1, PER3, ZFP64, CRADD, MEIG1, PTCH1, TMEM101, AURKAIP1, CARS2, SELENOT, ASAP2, POU2F3, MRTFB, PASK, QTRT1, TMEM127, RPL9,
SUZ12, ITGB1BP1, CREB3L2, RNF19A, SMURF2, BEX1, PNPT1, NPDC1, RSPRY1, ZNF639, PLEC, KIF11, SET, AIF1L, VSIG10L, ITFG2, TMEM164, AHSG, PPP4R1, TRAF3, LCA5L, DYNLT4, ANKRD16, RAI1, DUSP4,
MDN1, RTCA, DARS2, PPA2, PAGR1, CSNK1E, DCBLD2, SIRT7, MAN1C1, PRRT2, LRRC8E, FCSK, SLC25A10, PSCA, SAMD10, PRKDC, ATP13A3, CASD1, CLCC1, CCDC22, GMNC, ALKBH8, CIC, ISG20L2, ADORA2B,
ETNPPL, TANGO6, ELP1, CCNP, PARD6B, LCN2, NBPF11, XPR1, TIMM17B, CDC73, EPG5, ANP32E, ATP5MG, RHOD, TNPO1, FBXO32, CHCHD1, PWWP3A, IGHV3-35, LDLRAP1, ROR2, WDR77, ENO1, CABYR, SUCLA2,
PXDC1, CCDC121, CNIH3, PCNT, PSMB8, FAM169A, ZNF669, TTC1, DNAJB11, LRIG1, ZNF219, LNP1, MAP7D1, SLC4A2, HSP90AA1, SCN8A, RPIA, CCDC102A, PIGU, EEIG1, UBE2H, IFI27L1, PFN4, RANBP3, DEPDC1,
DPP9, ASB8, SACK1H, BABAM2, DGAT1, COL6A1, IPO8, PTBP1, SEC61B, GPATCH8, FBF1, MARK2, SPAST, IFT70A, SLMAP, IDUA, RARS1, VMAC, LIN9, EXTL3, MCPH1, ERFL, ABTB2, ZMYM6, KATNAL2,
TRNT1, ACTA2, KCNH4, ZNF317, PAXX, MAF1, USP38, ABHD14B, KCTD20, DCUN1D3, TUBB4B, SUMO3, PRMT7, CYB5R3, CHMP4A, PSMB10, ACSF3, ASAP1, PFKP, NPEPL1, SUPT16H, TGFBR3L, GMFG, UAP1L1, RRAS,
ILF3, CTC1, TCP1, HLTF, CLDND1, PLEKHM3, NOP10, FRRS1, MBOAT1, SWT1, ZNHIT6, MCUB, RIGI, ZBTB17, HDHD5, STAG1, UCP2, RDH11, GGCX, NAT10, LMNTD2, MTERF4, PPIL2, SMPD4, COMMD2,
MOAP1, FBXL5, ADGRV1, RNASET2, ZNF214, SF3A2, RNF207, IL11RA, RPS4X, FANCM, CREG1, C2orf69, SNU13, ZNF559, ZFC3H1, PTP4A3, PPP1R10, RBFOX2, RAPGEF6, TMEM43, TEAD2, NRBF2, ZNF615, NRIP1, HBEGF,
ALDOA, ZNF92, LRP5, CNOT11, GFI1, PRRT1, OCLN, ZNF571, MTRF1L, MALSU1, H1-2, NFE2L3, SLC25A44, MAK16, MYO9A, PTBP3, NEDD4, MAP3K12, SAXO5, PSKH1, ZNF524, RORA, SPIN1, PPM1G, DOCK2,
ZC3H6, BAK1, FIG4, RBAK-RBAKDN, TPM4, MAP1S, PSMD5, MRM3, THEM6, TRIM47, STN1, ACOT13, DDX42, STAT1, IGFALS, GPATCH2, SMARCA2, TMBIM1, DERL2, PSMC4, ACTR6, ARFGAP1, CEP83, PFDN2, POLR3D,
GCNT1, TMEM256, GABPA, TSC22D2, NBEAL2, SIDT2, RIPOR1, POLR3B, CLPTM1, RPL36A, WAPL, SCNN1G, TM9SF1, LGALS8, HIPK3, GPR19, MMAB, IARS1, TREX2, JMJD1C, C11orf98, ANAPC5, ZNF460, LIME1, GNAI2,
NBAS, MFSD11, COBLL1, ATP5F1E, FAM8A1, LRATD1, TPGS1, DCAKD, TENT4A, MORN1, CSNK1A1, CAMK1, YJU2B, PHF20L1, RRAGA, RCN2, CPE, PTGES3L, WDR45B, MRPS7, RPL8, DPP8, FAM241B, C1orf122, SORD,
PEX3, SEPTIN8, S100A10, FBXL18, PHGDH, MCMBP, MARCHF6, SS18, EI24, GNLY, GTF3C4, MPP3, HYCC1, NFU1, ZIK1, XPO1, LBHD1, EMC1, SMIM14, RPGRIP1L, ZFP36, STARD9, TIMM17A, ATXN7L2, VAV2,
ZMAT1, TTLL12, PLLP, SCAND3, PARP9, PPP1R35, ANKFY1, ARIH2, PTBP2, NUDT1, SDF2L1, MEIS2, MINDY3, BET1L, COL9A2, AOPEP, XPOT, H4C1, PAICS, FAM135A, CNOT8, KDM1B, DYNC1LI2, BTD, B4GALNT1,
PCGF3, KLHL36, FAM219B, PRKCZ, SPATA33, SH3BP5, ANKRA2, GPX4, PRPF8, PPTC7, COA1, CRYZL1, DHPS, SLC25A42, KLHL28, CHCHD4, OBSL1, FAM216A, MPC1, RALB, RMDN2, ASTE1, MITD1, GAL3ST1, BBS7,
MED31, MRPS15, ABCG2, NDUFV1, TGOLN2, SYNGR4, LHFPL5, FOXP4, AK4, ANAPC4, EARS2, P2RY8, DDX50, GBGT1, NXT1, RAB9A, TFDP2, OSBPL5, SLCO4C1, SDC2, MICOS13, CCNQ, SIRPA, DNAJC2, CLASRP,
H1-4, ZNF445, PIKFYVE, ALKBH3, TRAP1, PEX11A, MED9, HDAC4, DLX3, ADGRE3, TVP23C, RIPK1, LZTS3, CTNNBIP1, CCP110, BFAR, APC, ABL2, CCDC14, HAUS1, ZNF430, RGS9, CHAF1A, SLC16A3, BTG3,
FICD, C1orf52, NAA25, VAMP4, CUL2, HMGA2, WWC1, R3HDM1, DNAJC1, EXOSC9, SRGAP3, ATP6V0C, CNNM2, BHMT, PRDM1, FAR2, TMEM187, ETNK1, PODNL1, RIDA, DUSP1, CENPO, UBE2QL1, ISCU, RNF44,
SLC35B3, EIF5A, HSD11B2, S100A14, MDC1, CREBZF, ADIPOR2, KRT8, ZFP69, SPTLC1, TXK, FAM20C, SETX, C3orf18, SUN1, ERGIC3, NR2C1, BPNT1, LBX2, SETD4, IPPK, PLIN3, MET, ARHGEF3, PRR15,
DAXX, TMED9, MYH9, ETFA, TPP2, SLC5A6, SH3BP4, CD99L2, MAB21L4, EIF3I, PDK3, GDF5, CASZ1, ETV4, GNL3, RAB5A, IQCN, AIMP1, USP40, ATE1, DUS3L, BIN3, H2BC15, TMEM132A, ETS2,
MATN1, KALRN, SLC3A2, METTL4, SUPT7L, SIAH2, PAFAH1B2, CNPY4, WDR73, BCL2L11, NUP54, HACL2, CHMP2A, MRPL38, TRMT1L, C11orf91, ABHD17A, ZNF189, UBXN6, ZNF583, MARCHF5, RNF2, MRPL10, RFFL, FKBP10,
TRAPPC2L, CIMIP5, ZNF501, MIB1, ANKRD31, SPINK4, MAP4K3, RPL13A, FAM43A, PIGZ, GNAI1, PHPT1, CMTR2, DCAF11, USPL1, EBAG9, CHST12, WNK4, RPAP3, ACAT2, ARPC5, SENP2, RETREG3, EDC3, WBP2,
ATP8B1, CCDC87, GINS4, OMA1, REXO1, ACACB, FAM111B, CHKB-CPT1B, WDFY2, PLOD2, SNX33, NTN3, NUDT21, TTC23L, ZNF250, GOLGB1, E2F7, MTFR2, CAP1, RAMAC, ALDH5A1, HMGB1, MTMR4, TPI1, MELK,
CAPNS1, ADAT3, HGSNAT, COQ8A, QRICH1, ZDHHC1, MCF2L, PUDP, MRFAP1L1, PGK1, CEP43, CDC42EP2, TPK1, PLPPR2, MIER3, NRAS, COG4, EMD, PRKCSH, DTWD1, S1PR2, C19orf48P, SLC66A1, ARL8A, SLC67A2,
LRRC3, HSPG2, ATG14, CCDC6, TBX18, ATP1A1, RAB35, DCAF12, GDAP1, ZFP14, KIF5A, NF1, RAB11FIP4, NME4, PWP1, IGHM, PSMA2, NABP1, TRPC4AP, PGAM5, SRF, SLC35B2, HSD17B8, CILK1, ADSL,
RRM2B, MMS22L, NUP210, GHDC, SSBP3, COPS2, RPL7L1, POLR3GL, MINDY2, PWP2, DKK1, SLIRP-OT1, CIB1, PTRH2, CNOT1, HCCS, TRDMT1, LYNX1, TBX2, UBXN4, MRPS22, TMEM272, SEPTIN1, CDCA5, SEPHS1,
TBXA2R, F2, BEND3, CCDC32, SLC38A7, NUP160, PFN1, PRKRIP1, SIPA1, HSBP1L1, FUCA2, COQ7, VRK3, EIF3B, GNAT2, FLYWCH2, ADM, FAM78A, IL1B, FTH1, DPY19L4, AGO1, SH3BGRL2, STX1B, PARL,
SF1, TECR, TMEM247, PRLR, INPP5B, CSF3R, IKBKG, SP7, RIOK3, SSX2IP, LTK, ASF1B, ATRAID, XRCC3, ADARB1, SNTA1, HIVEP1, DGKH, PRSS8, RELT, MTNAP1, ARPC1A, MIEF2, CNGA4, ZNF397,
NAF1, URGCP-MRPS24, RIPK4, TBCB, RCC2, KLHL7, PICK1, PBX3, SEC11A, CASP10, PDZD7, PPP4R4, VPS39, AGXT, CCDC77, TIMM21, PIGG, RPS12, TSG101, CRTAP, RTF1, KANSL2, ERAP1, SLC16A6, TRNP1,
SIRT2, SGSM2, KLHDC9, VOPP1, ZNF200, PHF6, CLOCK, SH3GLB2, ZNF780B, PJVK, SKA3, MSI2, H2AC6, CEP126, ZNF441, PXT1, HMGN1, AJM1, SAE1, UCKL1, RXRB, GSDME, SEL1L, ARHGEF1, SMAP2,
MTFMT, WWP2, ZNF484, NCR3, MRPS24, C19orf67, ZC4H2, MTBP, SETD6, DGKQ, CST11, UBAP2L, ZPR1, WSB1, DDOST, RBM27, ABCC4, BTBD2, MXD1, GPX2, TGIF2-RAB5IF, AGT, IDH1, TMED10, HDAC11,
DDIT4, PROX1, KLC4, GLS2, S100A11, JPT1, EXOC6B, INTS3, RWDD2A, PSMC5, CDKN1A, KHDC4, NANP, KATNAL1, NUDT5, CHN1, MON2, TAPBP, SWAP70, NUPR1, CCPG1, KDM5B, VCPIP1, TRNAU1AP, ACAD9,
SYNJ2BP, CA14, IVNS1ABP, PGP, IPO7, COQ2, RASSF8, TP53I13, HPCAL1, EXOC7, MFF, CLTCL1, CWF19L2, C8orf76, ETV6, UTP3, RABEPK, POFUT2, NOPCHAP1, KCMF1, CDKN3, ARL4D, DNA2, GP6, C3orf38,
CERS2, ACAP1, POLA1, HSPA12A, FNDC3B, ALDH9A1, RHOA, ZBED5, PSME2, PPARGC1A, NCSTN, SLC35G1, SEMA6C, MTA3, THAP1, SLC35D2, PLEKHM2, DHX33, SUSD6, DOP1B, ABHD8, VCP, LIFR, RPRD1B, RGS5,
ZNRD2, NAMPT, LYSMD3, PABPC4, SERPINB9, ATP6V1G1, KLC2, TUT7, CFB, E2F6, ASPDH, STK11, GDPGP1, PTPRS, USP12, ACVR1C, KIF3A, SNRPD1, RPP38, STRN3, ATP11B, CGGBP1, CDC20, TTC31, MDH1B,
TIAL1, RRP7A, ANKHD1-EIF4EBP3, NF2, KDM6A, PCSK7, TMED5, CNTN5, TOM1L1, BNIP3, DNAJC10, BMP4, PSAT1, RTEL1, GOPC, SYN1, TFIP11, CDIP1, PAG1, COG8, MESD, RPS2, SMUG1, FBXO22, NR2C2AP,
ZNF543, SAP30L, TNFRSF11A, PLEKHJ1, GNE, GPT, PHACTR4, SETD1B, SMARCAL1, DNAJC17, UBE2R2, NOA1, ZNF347, MAP2K7, SMYD2, KLHDC4, RANBP2, RNF103, SGK3, ATP6V0A1, SHLD1, LACTB2, RXFP4, RAB5B, SMC5,
DLG4, LZIC, DCP1B, GNL1, STX1A, ZNF428, RABGEF1, UBXN10, FANCA, AP5S1, JMJD6, CNTROB, THAP12, ATF7-NPFF, INTS2, ANTXR2, TTBK2, YTHDF1, CLIP2, DEPDC7, EIF4A1, ZNF513, CLNS1A, PPA1, MRPL20,
CHRNA7, LRP12, ARMC5, ZRANB2, AHNAK2, GRPEL1, CTDNEP1, DR1, GALC, KANK1, DGKD, NEU1, UBE2E2, PPP2R2A, KCTD13, OPA3, SPHK1, SLC2A1, UBA52, SPAG1, NECAB2, RAB13, GNB1L, PHOSPHO2, TTYH2,
TNFSF13, EMC8, PANX1, TET2, VPS52, INPP1, HSPD1, ATM, SUV39H2, VPS26A, TRRAP, SH2D7, DOCK11, APOLD1, OSBPL6, UBE2E3, SNAPC3, NXT2, TAMM41, ATP5MJ, CYP2E1, TGS1, RAI14, KCTD21, SAMD4B,
MFAP3L, PPP4R3B, DUSP3, PTMA, NUFIP2, ELOA, TRIM16, SPAG8, NFE2, TRAPPC12, AKAP13, EPOR, SNUPN, CMAS, KIF21B, RBBP9, PPIL1, TOMM40, MADD, ARHGAP5, ROMO1, MEX3A, GPRC5C, MOCS1, CLHC1,
DIPK2A, THNSL1, ARMH1, RPN1, HSD3B7, MUS81, SERPINA7, HECTD3, LSM14B, RSPH6A, ADGRG3, GARRE1, IST1, EVC, EIF3F, NT5E, DHX37, CTNS, CCDC33, ZG16B, SMIM12, CHID1, MATR3, SCAF1, ASGR1,
STYX, CACNB3, DOCK1, KDELR3, LRRC24, ALG5, RAF1, SLC25A23, ZNF700, DIP2C, MRPL19, OTUD7B, ZNF606, CPVL, NFKBID, ZNF382, DNAJC6, CARD9, NALF2, TTLL5, PKN2, HNRNPF, SGF29, EPPK1, TSNAX,
QKI, EHD2, FRMD8, LRRC58, FAM241A, S100A1, DEDD, GALNT9, PIM2, SUPT3H, NNT, CFH, CACTIN, PRDM4, FAM53A, CD2AP, CHPT1, ADGRB3, RAG2, IGF2, CATSPERD, CELF3, JTB, WDR48, PRDM9,
EIF5B, DIXDC1, POLR3F, MTDH, TRIM65, FBXL8, TCF4, TACC2, C11orf65, C2orf42, ARFGEF1, STAG2, TFCP2, AXIN2, SULT1A1, SFXN2, SLC10A5, ZNF570, DIAPH1, CDK11A, FAM149B1, LMBRD2, ARPC2, TRPV4, NDST2,
TMEM208, SPATA20, THUMPD2, PANK2, NMRAL1, CACNA2D2, THEM4, LGALS1, PDGFD, PPP1R42, APRT, STX10, ATG16L2, ERCC6L, GSPT1, AP3M1, CNPY2, EHMT1, PCSK4, SOAT1, FSAF1, ZFAND5, ZNF699, PRKCH, ARID1A,
HIVEP2, CS, RNFT2, BBC3, SEL1L2, FAM217B, EYA3, IL6R, CHD2, DNMT1, CDK18, TNRC6C, WIPI2, MYO1B, SMPD3, CEP76, DZANK1, ZNG1C, VAC14, IGF2BP2, GMPPA, TPCN1, LCN12, USP46, HBG2,
PEAK3, NIBAN3, KDELR2, FNDC3A, NXPE3, MAPDA, WFDC3, DENND4C, CPEB3, RAB37, CPD, AP2A2, FCHO2, GLMN, MAPK1, NCOA7, TESK1, PPARGC1B, RPL36A-HNRNPH2, FMO5, N4BP1, HYAL3, ABHD6, NELFA, KCTD19,
PPEF1, TARS1, HLX, SERPINI1, RAB7B, TMEM98, SLC16A1, RBM12B, DNM1, TCF19, LRSAM1, SLC29A3, SPCS1, ANKMY2, GNAS, RGL2, MRPL58, PRAME, IP6K1, CRK, ZNF296, RAB11FIP2, RAD23A, ZNF839, PIH1D2,
NAT14, KCTD11, ZFTA, ENTPD5, NSMCE4A, HEMK1, ISY1, RBBP6, THAP8, ATP6V1F, ETAA1, BHMT2, PSMB4, DOT1L, ANKS6, CTTN, NUP188, MINK1, USP30, TCF3, SLC25A6, DDA1, VPS45, CENPF, EIF3A,
LIMK1, SMAD3, HYAL2, MAGED1, YWHAE, KRT10, PSMD13, NFATC4, VAT1, ANKHD1, DEXI, METTL25, CLK1, MAN2A2, EEF1G, ZNF33A, ALG1, U2AF2, PSD, KITLG, DSCC1, ZNF682, GCLM, RABGAP1L, TSPAN4,
UBE2F-SCLY, CPN2, EXOC3L1, RASAL2, KCNAB2, CIAO3, TOLLIP, UQCC6, EPRS1, TDRKH, NDUFB8, POLE3, CNTNAP1, ATR, EVA1A, POFUT4, ZMAT3, RMI1, MYSM1, LYSMD2, SLC4A1AP, PLPP1, PPP1R15A, BCAM, ANAPC16,
RPS25, FGA, KATNA1, CISD2, APPL2, TMIE, MGAT5, SFXN1, ZNRF2, ENKUR, VCF1, H3C15, LONP1, PARP6, CTXND1, MDP1, WRAP73, GABPB1, KLB, LRRC8A, LACTB, CILP, GARNL3, UBTD2, PKIG,
PABPC1L, AGBL2, NR4A2, USP44, CENPK, ALG3, GRK4, EIF4B, GTF2IRD2B, HSPB6, ALDH2, WDR90, TOP2B, MEF2A, PPP1R12A, NKTR, ZDHHC7, CREB3, ST3GAL3, HOXA4, KREMEN1, SRSF6, PLPPR1, TBC1D7, NIPSNAP1
